IDH2 (Homo sapiens): relations recorded in MSigDB transcription factor motif sets

IDH2 has its expression controlled by MYOD1; NF1; REPIN1.